negative regulation of biomineral tissue development
Homo sapiens, miEAA, miRPathDB GO Biological process mature

microRNAs (8):
- hsa-miR-135a-5p
- hsa-miR-138-5p
- hsa-miR-144-5p
- hsa-miR-145-5p
- hsa-miR-146a-5p
- hsa-miR-199a-5p
- hsa-miR-200c-3p
- hsa-miR-625-3p
